misfolded protein binding
Saccharomyces cerevisiae S288C, Gene Ontology annotations

Binding to a misfolded protein.

Identifier: GO:0051787
Parent terms: is a protein binding
Aspect: molecular function
Evidence codes: IBA biological aspect of ancestor; IDA direct assay; IPI physical interaction

Genes annotated directly (12):
- CHP1 (ribosome-associated Tef1p biogenesis chaperone CHP1): enables, IDA (has input TEF2; has input TEF1) PMID:38360885
- DER1 (derlin): enables, IDA PMID:24292014
- ERV41 (Erv41p): enables, IDA (part of retrograde vesicle-mediated transport, Golgi to endoplasmic reticulum) PMID:40327065
- ERV46 (retrograde cargo receptor ERV46): enables, IDA (part of retrograde vesicle-mediated transport, Golgi to endoplasmic reticulum) PMID:40327065
- HSP78 (chaperone ATPase HSP78): enables, IDA PMID:7628444
- JEM1 (Jem1p): enables, IBA
- MGR1 (Mgr1p): enables, IDA PMID:18843051
- MGR3 (Mgr3p): enables, IDA PMID:18843051; IBA
- RCI50 (Rci50p): enables, IBA
- SAN1 (ubiquitin-protein ligase SAN1): enables, IPI with SIR4 PMID:21211726
- SIS1 (type II HSP40 co-chaperone SIS1): enables, IDA PMID:23791384; IDA (part of detection of misfolded protein; part of cellular response to heat; occurs in cytosol) PMID:33293525
- TSA1 (thioredoxin peroxidase TSA1): enables, IDA (part of cellular response to oxidative stress) PMID:15163410

Complexes and other annotated entities (1):
- ERV41-ERV46 retrograde receptor complex: enables, IDA PMID:40327065
